Organism: Homo sapiens
Source: Alliance of Genome Resources disease annotations
Evidence codes: IAGP association of genotype and phenotype; IEA electronic annotation

Associated genes (1):
- KARS1 (lysyl-tRNA synthetase 1): implicated, IAGP | implicated via orthology, IEA based on KRS1 (Sce)

Disease: autosomal recessive nonsyndromic deafness 89
An autosomal recessive nonsyndromic deafness that has material basis in mutation in the KARS gene on chromosome 16q23.
Identifier: DOID:0110534
Synonyms: AUTOSOMAL RECESSIVE NONSYNDROMIC HEARING LOSS 89; DEAFNESS, AUTOSOMAL RECESSIVE 89; DFNB89
Parent terms: is a autosomal recessive nonsyndromic deafness
